# autosomal recessive intellectual developmental disorder 40

Organism: Xenopus tropicalis
Source: Alliance of Genome Resources disease annotations
Evidence codes: IEA electronic annotation

An autosomal recessive intellectual developmental disorder that has material basis in homozygous mutation in the TAF2 gene on chromosome 8q24.

Associated genes (1):
- taf2 (TATA-box binding protein associated factor 2): implicated via orthology, IEA based on TAF2 (Hsa)

Identifier: DOID:0081205
Synonyms: Mental Retardation, Autosomal Recessive 40; MICROCEPHALY-THIN CORPUS CALLOSUM-INTELLECTUAL DISABILITY SYNDROME; MRT40; NEDFCF; neurodevelopmental disorder with feeding difficulties, thin corpus callosum, and foot deformity; TAF2-RELATED CONDITION
Parent terms: is a autosomal recessive intellectual developmental disorder
